Gene list: regulation of synapse assembly (GO:0051963)
Species: Caenorhabditis elegans
Database: WormEnrichr library GO Biological Process 2018
Set type: genes annotated to a Gene Ontology biological process

Genes (22):
- age-1 (Phosphatidylinositol 3-kinase age-1)
- akt-1 (Serine/threonine-protein kinase akt-1)
- akt-2 (Serine/threonine-protein kinase akt-2)
- casy-1 (Calsyntenin C-terminal domain-containing protein;Secreted calsyntenin-1)
- cdk-5 (Cyclin-dependent-like kinase 5)
- cebp-1 (CCAAT/enhancer-binding protein homolog 1)
- cyy-1 (Cyclin-Y)
- daf-16 (Forkhead box protein O)
- daf-28 (uncharacterized protein)
- ddi-1 (Protein DDI1 homolog 1)
- egl-3 (Neuroendocrine convertase 2)
- fsn-1 (F-box/SPRY domain-containing protein 1)
- ins-4 (putative insulin-like peptide beta-type 1)
- ins-6 (putative insulin-like peptide beta-type 5)
- mak-2 (MAP kinase-activated protein kinase mak-2)
- mkk-4 (MAP kinase kinase mkk-4)
- pdk-1 (3-phosphoinositide-dependent protein kinase 1)
- ppm-2 (putative protein phosphatase 2C T23F11.1)
- prk-2 (Serine/threonine-protein kinase prk-2)
- rpm-1 (E3 ubiquitin-protein ligase rpm-1)
- unc-104 (Kinesin-like protein unc-104)
- vps-35 (Vacuolar protein sorting-associated protein 35)
